# 17-hydroxyprogesterone 21-hydroxylase activity

Organism: Macaca mulatta
Source: Gene Ontology annotations
Aspect: molecular function
Evidence codes: IEA electronic annotation

Catalysis of the reaction: 17alpha-hydroxyprogesterone + O2 + reduced [NADPH--hemoprotein reductase] = 11-deoxycortisol + H+ + H2O + oxidized [NADPH--hemoprotein reductase].

Genes annotated directly (1):
- CYP21A2 (cytochrome P450 family 21 subfamily A member 2): enables, IEA

Identifier: GO:0103069
Parent terms: is a steroid 21-monooxygenase activity
